TG(18:1(9Z)/22:5(7Z,10Z,13Z,16Z,19Z)/22:6(4Z,7Z,10Z,13Z,16Z,19Z))
Homo sapiens, Harmonizome dataset HMDB Metabolites of Enzymes

Link: http://www.hmdb.ca/metabolites/HMDB50259
Set type: metabolite
Association: protein-metabolite associations by manual literature curation
Measurement: association by literature curation

Genes (34):
- APOA1 (apolipoprotein A1)
- APOA4 (apolipoprotein A4)
- APOA5 (apolipoprotein A5)
- APOB (apolipoprotein B)
- APOC3 (apolipoprotein C3)
- APOE (apolipoprotein E)
- CD36 (CD36 molecule (CD36 blood group))
- CEL (carboxyl ester lipase)
- CES1 (carboxylesterase 1)
- CETP (cholesteryl ester transfer protein)
- CPT1A (carnitine palmitoyltransferase 1A)
- CPT1B (carnitine palmitoyltransferase 1B)
- CPT2 (carnitine palmitoyltransferase 2)
- DGAT1 (diacylglycerol O-acyltransferase 1)
- DGAT2 (diacylglycerol O-acyltransferase 2)
- LIPA (lipase A, lysosomal acid type)
- LIPC (lipase C, hepatic type)
- LIPE (lipase E, hormone sensitive type)
- LIPF (lipase F, gastric type)
- LIPG (lipase G, endothelial type)
- LPL (lipoprotein lipase)
- MGLL (monoglyceride lipase)
- MOGAT1 (monoacylglycerol O-acyltransferase 1)
- MOGAT2 (monoacylglycerol O-acyltransferase 2)
- MOGAT3 (monoacylglycerol O-acyltransferase 3)
- MTTP (microsomal triglyceride transfer protein)
- P4HB (prolyl 4-hydroxylase subunit beta)
- PLB1 (phospholipase B1)
- PNLIP (pancreatic lipase)
- PNLIPRP1 (pancreatic lipase related protein 1)
- PNLIPRP2 (pancreatic lipase related protein 2 (gene/pseudogene))
- PNPLA3 (patatin like domain 3, 1-acylglycerol-3-phosphate O-acyltransferase)
- PNPLA4 (patatin like domain 4, phospholipase and triacylglycerol lipase)
- SLC27A1 (solute carrier family 27 member 1)
